Golgi calcium ion transport
Bos taurus, Gene Ontology annotations

The directed movement of calcium ions (Ca2+) into, out of or within the Golgi apparatus.

Identifier: GO:0032472
Synonyms: Golgi calcium transport
Parent terms: is a calcium ion transport
Aspect: biological process
Evidence codes: IBA biological aspect of ancestor; IEA electronic annotation; ISS sequence or structural similarity

Genes annotated directly (2):
- TMEM165 (transmembrane protein 165): involved in, IBA; IEA
- ATP2C1 (ATPase secretory pathway Ca2+ transporting 1): involved in, ISS
